Organism: Arabidopsis thaliana
Source: Plant Cistrome DAP-seq (O'Malley et al. 2016) (part 2 of 2)
Assay: DAP-seq on PCR-amplified, unmethylated leaf genomic DNA
Peaks: 10504
Target rule: peak summit from 1,000 bp upstream to 200 bp downstream of the gene start

Genes with a peak near their start, continued:
AT4G09530, AT4G09560, AT4G09587, AT4G09630, AT4G09647, AT4G09649, AT4G10030, AT4G10112, AT4G10130, AT4G10140, AT4G10190, AT4G10270, AT4G10730, AT4G10740, AT4G10940, AT4G11040, AT4G11270, AT4G11440, AT4G11745, AT4G11845, AT4G11870, AT4G11876, AT4G12000, AT4G12005, AT4G12050,
AT4G12065, AT4G12240, AT4G12290, AT4G12650, AT4G12890, AT4G13070, AT4G13130, AT4G13220, AT4G13270, AT4G13400, AT4G13590, AT4G13615, AT4G13955, AT4G13990, AT4G14000, AT4G14090, AT4G14096, AT4G14100, AT4G14290, AT4G14300, AT4G14310, AT4G14315, AT4G14360, AT4G14490, AT4G14500,
AT4G14530, AT4G14620, AT4G14622, AT4G14695, AT4G15450, AT4G15475, AT4G15730, AT4G15765, AT4G15770, AT4G16190, AT4G16270, AT4G16490, AT4G16500, AT4G16510, AT4G16970, AT4G16980, AT4G17070, AT4G17100, AT4G17180, AT4G17260, AT4G17453, AT4G17480, AT4G17540, AT4G17560, AT4G17590,
AT4G17718, AT4G17760, AT4G18030, AT4G18300, AT4G18490, AT4G18520, AT4G18530, AT4G18670, AT4G18680, AT4G18975, AT4G19130, AT4G19140, AT4G19190, AT4G19410, AT4G19610, AT4G19670, AT4G19890, AT4G19980, AT4G20030, AT4G20080, AT4G20210, AT4G20220, AT4G20840, AT4G21300, AT4G21570,
AT4G21740, AT4G21890, AT4G21902, AT4G21926, AT4G21930, AT4G22160, AT4G22165, AT4G22265, AT4G22290, AT4G22350, AT4G22360, AT4G22410, AT4G22760, AT4G23030, AT4G23271, AT4G23520, AT4G23540, AT4G23950, AT4G24160, AT4G24170, AT4G24231, AT4G24805, AT4G25410, AT4G25550, AT4G25660,
AT4G25707, AT4G26055, AT4G26550, AT4G26940, AT4G27510, AT4G27530, AT4G27560, AT4G27585, AT4G27720, AT4G27790, AT4G27840, AT4G27880, AT4G28200, AT4G28405, AT4G28460, AT4G28550, AT4G28703, AT4G28920, AT4G28930, AT4G29000, AT4G29250, AT4G29310, AT4G29390, AT4G29400, AT4G29630,
AT4G29690, AT4G29735, AT4G29790, AT4G30097, AT4G30100, AT4G30150, AT4G30650, AT4G30780, AT4G30825, AT4G30830, AT4G31030, AT4G31441, AT4G31570, AT4G31760, AT4G31830, AT4G31875, AT4G32190, AT4G32272, AT4G32530, AT4G33060, AT4G33560, AT4G33905, AT4G33930, AT4G33940, AT4G33945,
AT4G34090, AT4G34272, AT4G34412, AT4G34415, AT4G34480, AT4G34760, AT4G34960, AT4G35025, AT4G35030, AT4G35320, AT4G35335, AT4G35810, AT4G35820, AT4G36010, AT4G36032, AT4G36052, AT4G36090, AT4G36270, AT4G36510, AT4G36580, AT4G36660, AT4G36680, AT4G37295, AT4G37380, AT4G37660,
AT4G38090, AT4G38092, AT4G38260, AT4G38401, AT4G38405, AT4G38410, AT4G38552, AT4G38560, AT4G38640, AT4G38650, AT4G38780, AT4G38790, AT4G38940, AT4G39170, AT4G39520, AT4G39550, AT4G39570, AT4G39838, AT5G01170, AT5G01300, AT5G01595, AT5G01610, AT5G01650, AT5G01670, AT5G01710,
AT5G01712, AT5G01740, AT5G01780, AT5G01790, AT5G01881, AT5G01970, AT5G02021, AT5G02450, AT5G02540, AT5G02615, AT5G02850, AT5G02870, AT5G02920, AT5G02960, AT5G03030, AT5G03460, AT5G03640, AT5G03660, AT5G03810, AT5G03830, AT5G04160, AT5G04170, AT5G04267, AT5G04420, AT5G04710,
AT5G05180, AT5G05190, AT5G05240, AT5G05300, AT5G05310, AT5G05330, AT5G05550, AT5G05750, AT5G05790, AT5G06165, AT5G06280, AT5G06440, AT5G06700, AT5G06750, AT5G06755, AT5G06790, AT5G06865, AT5G06970, AT5G06980, AT5G07030, AT5G07135, AT5G07140, AT5G07400, AT5G07570, AT5G07760,
AT5G07950, AT5G07960, AT5G07970, AT5G08060, AT5G08090, AT5G08200, AT5G08315, AT5G08320, AT5G08400, AT5G08440, AT5G08540, AT5G09380, AT5G09390, AT5G09540, AT5G09850, AT5G09975, AT5G09976, AT5G10070, AT5G10080, AT5G10130, AT5G10340, AT5G10700, AT5G10710, AT5G10730, AT5G10820,
AT5G10900, AT5G10910, AT5G10946, AT5G10990, AT5G11225, AT5G11230, AT5G11325, AT5G11416, AT5G11560, AT5G11570, AT5G11580, AT5G11650, AT5G11720, AT5G11810, AT5G11840, AT5G11850, AT5G11900, AT5G11960, AT5G11970, AT5G12000, AT5G12100, AT5G12270, AT5G12340, AT5G12470, AT5G12930,
AT5G13030, AT5G13200, AT5G13260, AT5G13340, AT5G13350, AT5G13520, AT5G13830, AT5G14011, AT5G14050, AT5G14210, AT5G14360, AT5G14440, AT5G14450, AT5G14540, AT5G14580, AT5G14680, AT5G14690, AT5G14990, AT5G15070, AT5G15140, AT5G15220, AT5G15480, AT5G15520, AT5G15581, AT5G15740,
AT5G15750, AT5G15820, AT5G15870, AT5G15880, AT5G15910, AT5G16100, AT5G16160, AT5G16200, AT5G16210, AT5G16280, AT5G16930, AT5G17070, AT5G17210, AT5G17350, AT5G17460, AT5G17500, AT5G17540, AT5G17570, AT5G17780, AT5G17830, AT5G18220, AT5G18260, AT5G18360, AT5G18525, AT5G18540,
AT5G18730, AT5G18850, AT5G18970, AT5G19025, AT5G19070, AT5G19100, AT5G19290, AT5G19370, AT5G19640, AT5G19700, AT5G19840, AT5G19950, AT5G19960, AT5G20160, AT5G20225, AT5G20580, AT5G20740, AT5G20890, AT5G21020, AT5G21100, AT5G21940, AT5G22070, AT5G22100, AT5G22140, AT5G22810,
AT5G22820, AT5G22850, AT5G23350, AT5G23360, AT5G23470, AT5G23610, AT5G23920, AT5G23950, AT5G24200, AT5G24340, AT5G24570, AT5G25070, AT5G25080, AT5G25210, AT5G25360, AT5G25640, AT5G25750, AT5G25850, AT5G26680, AT5G26740, AT5G26840, AT5G26912, AT5G26960, AT5G27370, AT5G27510,
AT5G27980, AT5G27990, AT5G28442, AT5G28550, AT5G28660, AT5G28931, AT5G33393, AT5G34780, AT5G34829, AT5G34871, AT5G35460, AT5G35760, AT5G35870, AT5G35930, AT5G35960, AT5G36210, AT5G36900, AT5G37050, AT5G37170, AT5G37480, AT5G37550, AT5G38400, AT5G38670, AT5G38720, AT5G38730,
AT5G38750, AT5G38890, AT5G39020, AT5G39090, AT5G39365, AT5G39370, AT5G39410, AT5G39493, AT5G39535, AT5G39730, AT5G39940, AT5G40250, AT5G40540, AT5G40620, AT5G40670, AT5G40720, AT5G40790, AT5G40830, AT5G41130, AT5G41140, AT5G41180, AT5G41265, AT5G41280, AT5G41450, AT5G41460,
AT5G41470, AT5G41500, AT5G41580, AT5G41620, AT5G41850, AT5G41860, AT5G41940, AT5G41950, AT5G42060, AT5G42200, AT5G42320, AT5G42570, AT5G42825, AT5G42850, AT5G42860, AT5G43020, AT5G43245, AT5G43410, AT5G43680, AT5G44230, AT5G44320, AT5G44330, AT5G44450, AT5G44540, AT5G44710,
AT5G44950, AT5G44960, AT5G44980, AT5G45360, AT5G45410, AT5G45700, AT5G45730, AT5G46020, AT5G46025, AT5G46874, AT5G47290, AT5G47300, AT5G47360, AT5G47460, AT5G47570, AT5G47590, AT5G47620, AT5G47660, AT5G47690, AT5G47940, AT5G48020, AT5G48750, AT5G49110, AT5G49138, AT5G49215,
AT5G49280, AT5G49320, AT5G49370, AT5G49500, AT5G49525, AT5G49530, AT5G49555, AT5G49610, AT5G49840, AT5G49900, AT5G50020, AT5G50040, AT5G50423, AT5G50970, AT5G50990, AT5G51360, AT5G51420, AT5G51490, AT5G51900, AT5G52540, AT5G52550, AT5G52552, AT5G53050, AT5G53260, AT5G53270,
AT5G54040, AT5G54531, AT5G54720, AT5G54820, AT5G54850, AT5G54855, AT5G54970, AT5G55131, AT5G55330, AT5G55350, AT5G55505, AT5G55508, AT5G55580, AT5G55855, AT5G55893, AT5G56070, AT5G56075, AT5G56140, AT5G56940, AT5G57080, AT5G57170, AT5G57300, AT5G57310, AT5G57460, AT5G57510,
AT5G57570, AT5G57830, AT5G58000, AT5G58005, AT5G58030, AT5G58100, AT5G58480, AT5G58490, AT5G58510, AT5G58520, AT5G58530, AT5G58740, AT5G58750, AT5G59140, AT5G59240, AT5G59305, AT5G59385, AT5G59450, AT5G59760, AT5G59945, AT5G59950, AT5G60460, AT5G60990, AT5G61050, AT5G61240,
AT5G61290, AT5G61330, AT5G61400, AT5G61412, AT5G61490, AT5G61495, AT5G61610, AT5G61710, AT5G61940, AT5G61990, AT5G62330, AT5G62350, AT5G62660, AT5G62900, AT5G62930, AT5G63100, AT5G63130, AT5G63170, AT5G63370, AT5G63410, AT5G63520, AT5G63690, AT5G63830, AT5G64090, AT5G64160,
AT5G64220, AT5G64320, AT5G64380, AT5G64420, AT5G64450, AT5G64480, AT5G64730, AT5G65290, AT5G65615, AT5G65620, AT5G65650, AT5G65840, AT5G65850, AT5G65860, AT5G65960, AT5G65990, AT5G66060, AT5G66150, AT5G66710, AT5G66755, AT5G66810, AT5G66840, AT5G67020, AT5G67170, AT5G67411,
AT5G67455, AT5G67510, AT5G67630, AT5G67640, ATCHR12, ATCHX8, ATCSA-1, ATCSLB05, ATECP31, ATERDJ3A, ATGLR1.2, ATGRIP, ATHXK4, ATI1, ATI2, AtIPCS3, ATK1, ATK2, ATK3, ATMAP4K ALPHA1, ATMPK8, ATPUP13, ATRER1C1, ATS, AtS40-3,
ATS9, ATU2AF35A, ATVPS33, ATX1, ATXR6, ATZW10, AUF2, AUG5, AXS2, AZG1, B73, BAM6, BARD1, BBX21, BBX32, BCA5, BEH3, BET10, BETA-OHASE 1, BETA-VPE, BGAL2, BGAL3, BGAL9, BGLU1, BGLU19,
BGLU3, BGLU42, BGLU8, BGLU9, bHLH093, BHLH100, BIN2, BLH4, BOR5, BRCC36A, BS14A, BSK10, BSK3, BSK4, BSK7, BSK9, BT2, BT3, BT5, BTI3, BUBR1, bZIP16, BZIP25, BZO1, BZO2H1,
BZO2H3, C4H, CAC2, CAC3, CAK1AT, CAK4, CAM5, CAT4, CAT5, CB5-A, CCD1, CCD7, CcdA, CCP1, CCP2, CCP3, CCR1, CDC48C, CDI, CDT1, CEL5, CER4, CER9, CESA1, CESA2,
CESA5, CEV1, CF9, CGR3, ChiC, CHL, CHLI1, CHR1, CHX14, CHX18, CHX25, CIL, CINV1, CINV2, CIP7, CK1, CKL13, ckl4, CKS, CKX7, CLC-D, CLC-E, CLE13, CLE14, CLE41,
CLE43, CLH1, CLPB3, CLPP6, CLPS3, CNGC10, CNGC16, CNGC18, CNGC8, CNGC9, CNI1, CNX7, COB, COL3, COQ3, COR15A, COR15B, COR413-PM1, COR413IM1, COR47, COS1, COX17, COX6B, CPB, cpHsc70-2,
CPK15, CPK32, Cpn60alpha2, Cpn60beta4, CPSF73-II, cPT4, CR4, CRCK3, CRD1, CRF2, CRK32, CRT1, CRY2, CSD2, CSI1, CSLG1, CSY3, CTF18, CUC1, CWLP, CXE5, CXIP1, CXIP4, CYCB1;5, CYCD3;1,
CYCH;1, CYCP1;1, cycp3;1, CYCT1;3, CYP705A23, CYP706A1, CYP707A4, CYP709B2, CYP71A19, CYP71B10, CYP76C2, CYP76C4, CYP81F2, CYP96A3, CYP96A5, CYSA, CYSB, DAN1, DDB2, DEAR2, DEAR3, DEG14, DEG3, DEP, DGAT3,
DGK1, DGK7, DGR1, DGR2, DGS1, DHAR1, DHS1, DIM1A, DL1B, DL1C, DL1D, DMP7, DMR6, DOF2, DOF6, DPA4, DRB4, DRH1, DRP3B, DRS1, DRT102, EBS1, EC1.5, ECR1, ECT6,
EDA11, EDA3, EDM2, EER5, EFR, EGY2, EHB1, EHD1, EHD2, EIF2, ELC, ELIP2, ELO3, EMB1030, emb1129, emb1187, emb1473, emb1692, EMB175, EMB1789, emb1796, EMB1865, EMB1895, EMB1923, EMB2219,
emb2394, emb2411, EMB2421, EMB2730, emb2737, EMB2771, EMB3103, EMB3135, EMB3143, EMB93, EMF1, EML3, ENO1, ENODL1, ENODL14, ENODL16, ENODL17, ENODL19, ENODL2, EPS1, ERD1, ERD10, ERD3, ERD7, ERF-1,
ERF10, ERF11, ERF9, ERG28, ESC, ESP1, ETFBETA, ETP1, EULS3, EXLA2, EXLA3, EXO70H3, EXO84B, EXPA12, EXPA21, EXPB1, EXPB3, EYE, FAD6, FAR1, FBA8, FBH2, FBS1, FBW2, FDM3,
Fes1C, FHIT, FIO1, FIP1, FIP2, FLA13, FLA15, FLA16, FLA17, FLA18, FLA8, FP6, FPF1, FPS2, FRA3, FRI, FRS6, FRS8, FRS9, FRUCT5, FSD3, FT1, FTRA1, FU, FUS9,
FUT8, G3Pp4, G6PD5, GalAK, GALS1, GAMMA CA1, GAMMA CA2, GAMMA-VPE, GAPCP-2, GATA11, GATA12, GATA6, GATA7, GATL2, GATL3, GAUT1, GAUT10, GAUT11, GAUT15, GAUT6, GAUT9, GBF2, GBF3, GC2, GCL1,
GDI, GDPD4, GDU6, GG1, GH3.1, GH9A1, GH9B1, GH9B18, GH9B7, GH9B8, GH9C3, GID1A, GIK, GILP, GIP1, GIP2, GLCAK, GlcNAc1pUT2, GLDH, GLE1, GLIP6, GLK2, GLP9, GLR1.4, GLR2.2,
GLR2.3, GLR3.4, GLX1, GLX2-5, GLY3, GNL2, GolS1, GolS3, GONST2, GOS12, GPDHC1, GPP1, GRF10, GRF7, GRF9, GRP20, GRP5, GRP9, GRX480, GSA1, GSTF10, GSTU10, GSTU20, GSTU6, GT18,
GTE6, GTE7, GTG2, GulLO1, GulLO6, GUS2, H2AXA, HAC5, HAG1, HAI3, HAL3A, HAT14, HBP5, HBT, HCF107, HDA05, HDA18, HDA6, HEB1, HFR1, HGPT, HIT3, HK3, HKL3, HMT-1,
HOL2, Hop2, HOS1, HP6, HPR3, HSF1, HSFA1D, HSFA3, HSFA9, HSFB2A, HTA12, HTA9, HTB2, HUA1, HVA22D, HVA22E, HVA22K, IAA16, IAA5, IBR10, ICK1, IDH-IV, ILP1, IMD2, IMPA-4,
IMPA-9, IMS1, IQD11, iqd2, IQD20, IQD23, IQD3, IRE1-1, IRT2, IRX15-L, ISA3, J3, JAX1, JAZ3, JAZ6, KAT3, KCO3, KCS11, KDTA, KEA1, KEA2, KEA4, KEG, KIN1, KIN2,
KNAT2, KOM, LACS9, LAF1, LARP6a, LBA1, LBD11, LBD42, LBD9, LCR31, LCR68, LCR69, LCR9, LCV1, LDL1, LEA14, LEA18, LEA4-5, LGT9, LHCA1, LHCB2.3, LHCB4.2, LHCB6, LHT2, LIG1,
LIL3:1, LIP1, LOH1, LON2, LOX5, LPPbeta, LPPgamma, LRS1, LSF1, LSH2, LST8-1, LTI30, LTI78, LTO1, MAGO, MAK10, MAMI, MAN1, MAP1B, MAP2A, MAPKKK14, MAPKKK18, MAPR2, MAPR4, MBAC1,
MC1, MCA1, MCM10, MCM2, MCM5, MCM9, MCT1, MCT2, MEE23, MEE26, MEE27, MEE31, MEE38, MEE48, MEF20, MEI1, MEK1, MENG, MES10, MES3, MES4, MES6, MES9, MFDX2, MFP2,
MGD1, MGT4, MGT7, MHX, MIF3, MIR156d, MIR157c, MIR158b, MIR165b, MIR168b, MIR169f, MIR172b, MIR390a, MIR398a, MIR404, MIR777, MIR824, MIR835, MIR848, MIR868, MIRO1, MKK9, MLP328, MMH-1, MOL1,
MOR1, MORF1, MORF3, MORF6, MOS2, MOT2, MPK10, MPK12, MPK20, MPK4, MRH2, MRPL11, MSH6, MSR1, MSR2, MTACP-1, mtACP3, MTHFR1, MTHFR2, MTM1, MTO1, MTO3, MUB5, MUR3, MYB112,
MYB119, MYB25, MYB3R-5, MYB46, MYB65, MYB99, MYC3, NAC005, NAC027, NAC050, NAC058, NAC066, NAC067, NAC069, NAD-ME2, NAGS1, NAKR3, NAP, NAP5, NAP57, NAP7, NAS2, NATA1, NBP35, NCED6,
NCED9, NCRK, NDF5, NDL1, NDL2, NDP1, NEK1, NEK3, NEK6, Nek7, NET1B, NF-YB11, NF-YB2, NF-YB3, NF-YB7, NF-YC1, NF-YC7, NFU1, NFU4, NFU5, NG1, NIC2, NIC3, NIG, NIMIN-2,
NIMIN1, NOV, NP3, NPC5, NPX1, NRAMP2, NRP1, NRPB1, NRPB9B, NRPD1A, NRS/ER, NRT2:1, NTH2, NTMC2T4, NTMC2T5.1, NTMC2T5.2, NTRA, NTRB, NUDT2, NUDT7, NUDX1, NUDX19, NUDX26, OBP1, OEP16-1,
OEP7, OFP4, OFP6, OFP7, OGG1, OPR1, OPT4, OPT8, ORA59, ORC6, OSH1, OSM34, OTP43, OVA5, OZS1, P1R3, p24delta5, P4H2, P58IPK, PAB6, PAC, PAD2, PAG1, PAI2, PANK2,
PAO3, PAP15, PAP21, PAP23, PAP25, PAP26, PAP8, PAP9, PAPS3, PAT2, PBC1, PBC2, PCFS4, PDC3, PDE331, PDE338, PDF1.2, PDF1.5, PDF2.1, PDIL1-5, PDIL5-4, PDV1, PDX1.2, PECT1, PELPK2,
PERK15, PERK4, PERK7, PETE1, PEX1, PEX11D, PEX12, PEX13, PEX6, PFA-DSP2, PFC1, PFD1, PFD3, PFI, PFK2, PFK7, PGIP1, PGL34, PGM, PGM2, PGPS2, PGR5, PH1, PHB4, PHOT2,
Phox1, PHS1, PHT3;1, PI-4KBETA2, PIA1, PIF3, PIP1;4, PIPK11, PIRL8, PIRL9, PIS2, PK1, PLA-I{beta]2, PLA2-BETA, PLDP2, PLIM2b, PLP3a, PLP3b, PMAT1, PME1, PME38, PMM, PMP, PnsB2, POLA3,
POLD4, Pol{lambda}, POM1, PP2-A1, PP2-A3, PP2-B11, PP2A-1, PP2C5, PP2CG1, PP7, PPa4, PPC4, PPT2, PRA1.B1, PRA1.B2, PRA1.B4, PRA1.B6, PRA1.E, PRA1.F4, PRA1.G1, PRA8, PREP2, PRF3, PRF5, PRHA,
PRK5, PRN, PRORP3, PROT2, ProT3, PRP40C, PRS3, PSAD-2, PSAH-1, PSB27, PSB29, PSBO1, PSBQA, PSF1, PTAC3, PTAC5, PTM, PTP1, PTR1, PUB18, PUB19, PUB22, PUB43, PUB45, PUB9,
PUP14, PUT5, PUX3, PYD4, PYL12, PYL13, PYL7, PYM, PYR4, PYRD, QUA1, QUA3, QUL1, RAB18, RAB1C, RABA1g, RABA2D, RABA5E, RABC2A, RABH1a, RABH1d, RACK1C_AT, RAD23A, RAD23B, RAD4,
RAD52-2, RAD9, RALFL24, RALFL31, RANGAP1, RAP2.10, RAP2.6, RAP2.9, RAPTOR1, RARE1, RAS1, RBL3, RBL6, RBR1, RCA, RCI3, RD2, RD20, RDUF2, RECQ4A, RECQL2, REP, RFC3, RGL3, RGP5,
RGS1, RHA1, RHA3A, RHA3B, RHC2A, RHL41, RHM1, RHON1, RHS12, RIC3, RIC7, RIE1, RIN3, RKL1, RKP, RLK902, RLP33, RMR1, RNS1, ROC3, ROC5, ROF1, ROL5, ROPGEF11, ROS3,
ROXY2, RP1, RP2, RPA, RPA32B, RPE, RPS28, RPT2b, RR14, RRP4, RSW10, RSW3, RSZ22, RTFL15, RTFL19, RTFL5, RTNLB13, RWA2, RXF12, S1P, SAMC1, SAP7, SAR1, SARA1A, SAT32,
SAUR26, SAUR27, SAUR28, SCAMP2, SCL28, scpl48, scpl50, SCRL23, SD1-29, SD3, SDH1-1, SDH2-1, SDH4, SDS, SEC15A, SELT, SEN1, SEN2, SEP4, SERAT1;1, SERPIN1, SETH6, SFGH, SFR2, SGT,
SGT1A, SGT1B, SHH2, SHI, SHM4, SHN2, SHS1, SHY2, SIEL, SIGF, SIP1, SIP2, SIP3, SIRB, SIS, SK13, SK21, sks15, sks17, sks3, sks5, SKS6, SLK1, SLOMO, SLP2,
SMC3, SMP1, SNOR95, SNRK2-8, SNRK2.1, SNRK2.5, SOL1, SP1L2, SP1L5, SPHK2, SPL1, SPL12, SPPL4, SPPL5, SPS2, SPS2F, SR34b, SRF8, SRO1, SRPK4, SRS2, SRS7, SS1, SSI2, SSL1,
ST2A, STH, STOMAGEN, STP4, STP6, STR16, STT3A, STV1, STY1, SULTR1;3, SUMO3, SUN2, SUS2, SUT2, SUVR4, SVL4, SVR1, SWEET10, SWI3C, SYP111, SYP21, SYP32, SYP42, SYP61, SYTA,
TAF12, TAF13, TAF2, TAF8, TAP38, TAR1, TAS3b, TBL16, TBL19, TBL2, TBL20, TBL23, TBL24, TBL28, TBL30, TBL38, TCP11, TCP17, TEM1, TET13, TET14, TET3, TEX1, TGA1, TGA3,
TGH, TH9, THA2, THH1, THO5, Tic20-I, Tic20-II, TIFY7, TIL, TIM23-1, TIM44-1, TIM50, TL29, TLP-3, TLP2, TMT2, TOC75-III, TOM22-V, TOM2A, TOM3, TOM6, TOP3A, TOR, TPI, TPPI,
TPR3, TPR6, TPS11, TRM10, TRM13, TRM25, TRM4, TRM5, TRM82, TRP1, TRS120, TRX5, TRXF1, TRZ1, TSO2, TT5, TTG2, TTN1, TUA5, TUA6, U2.2, U2AF35B, U49.1, UBC12, UBC13,
UBL5, UBP1A, UBP25, UBP7, UCC3, UDG4, UGT71B6, UGT72B3, UGT78D3, UGT85A4, UGT85A5, UGT89B1, UMAMIT16-psi, UMAMIT2, UMAMIT26, UMAMIT40, UMAMIT43-psi, UMAMIT44, UMAMIT7, UMAMIT9, UNE2, UNE9, UNG, UPL1, USP,
UTR1, UVI4, VAB1, VDAC2, VDAC5, VEP1, VFB1, VHP2;2, VIP2, VLN3, VPS20.1, VPS35B, VPS35C, VPS46.2, WAG2, WCRKC1, WEB1, WEE1, WIN1, WIP3, WRKY15, WRKY2, WRKY26, WRKY4, WRKY47,
WRKY8, WVD2, XBAT33, XF1, XIB, XID, XIP1, XLG2, XPL1, XRCC3, XRN3, XT1, XT2, XTH20, XTH6, XTH8, XXT4, XXT5, Y14, YAB5, YSL5, YUC7, ZCF61, ZEU1, ZF14,
ZFP5, ZFP8, ZIP3, ZIP5

Regulon: AT1G12630 binding targets
Family: AP2EREBP
Product: Integrase-type DNA-binding superfamily protein
GEO sample: GSM1925017
